schneckenbecken dysplasia
Homo sapiens, GenCC gene-disease validity submissions

Identifier: MONDO:0010013

Genes (2):
- INPPL1 (inositol polyphosphate phosphatase like 1): supportive (autosomal recessive, Orphanet) PMID:25997753
- SLC35D1 (solute carrier family 35 member D1): definitive (autosomal recessive, ClinGen) PMID:17952091 PMID:19508970; strong (autosomal recessive, Labcorp Genetics (formerly Invitae)) PMID:17952091 PMID:19508970; supportive (autosomal recessive, Orphanet) PMID:19508970; strong (autosomal recessive, PanelApp Australia) PMID:17952091 PMID:19508970; 1 more
